# RNA polymerase core enzyme binding (GO:0043175)

Organism: Caenorhabditis elegans
Source: WormEnrichr library GO Molecular Function GeneRIF Predicted zscore
Set type: genes predicted for the term from their co-expression with genes already linked to it

Genes (200):
acs-13, aka-1, ani-2, athp-1, C08F8.3, C14B1.7, C14C11.2, C27D9.1, C50E3.5, C50F2.2, cbd-1, cdc-25.1, cdc-48.1, cdt-2, cec-10, ced-3, cey-2, cgh-1, chl-1, chs-1, clk-2, cpb-3, cpg-1, cpg-4, cye-1,
cyp-31A3, D1044.6, deps-1, dgtr-1, dna-2, dnj-28, duo-1, ect-2, egg-1, egg-2, egg-3, egg-4, egg-5, egg-6, F23D12.2, F25G6.9, F26G1.1, F30F8.1, F31F6.1, F31F6.2, F44E7.4, F45F2.10, F54D5.9, F54E12.2, F56C9.6,
gfat-2, gla-3, gld-1, gld-4, glh-2, glp-1, gls-1, gsox-1, H04D03.2, H05L14.2, hcp-1, hcp-2, hpo-40, hrde-1, hsr-9, icp-1, ifet-1, ima-2, immt-2, inpp-4B, ints-11, ints-2, ints-4, isw-1, K09E3.7,
K11H3.4, K11H3.8, K12D12.5, kca-1, kin-4, klp-19, let-99, lex-1, lotr-1, maph-1.2, mbtr-1, mcm-2, mel-28, memi-1, memi-2, memi-3, mex-1, mex-5, mip-1, mip-2, mre-11, mrp-4, mrp-7, msh-6, mut-7,
natc-1, nefr-1, nemp-1, nmy-2, nop-1, nos-1, nos-3, npp-10, npp-12, npp-14, npp-7, npp-9, ntl-2.2, oops-1, orc-1, par-3, par-4, parp-1, perm-1, pgap-1, pid-5, plk-1, plk-2, plk-3, pold-1,
pole-1, prg-1, ptc-1, puf-11, puf-3, puf-5, puf-8, R06C7.2, R07B7.2, R119.1, rad-54.L, rcor-1, rga-3, rme-2, rmh-1, rnp-8, rpn-1, rpn-2, rrf-3, rsa-2, rtel-1, scc-1, sdha-2, sep-1, smc-6,
snpc-1.2, spd-2, sqv-5, such-1, sumv-1, sun-1, syp-4, syp-5, T05F1.2, T07C4.3, T10C6.7, T11G6.5, T12C9.7, T13F2.6, T23H2.3, tbc-2, tbcd-1, tcc-1, tim-1, uad-2, uba-1, ufd-3, usip-1, usp-4, usp-48,
W05F2.6, W06B4.1, wago-1, wago-4, wdr-5.3, wee-1.3, wrn-1, xnd-1, xpc-1, xpf-1, Y41D4B.4, Y43E12A.3, Y48G1C.8, Y53C12A.11, Y53F4B.9, Y56A3A.16, Y57A10A.31, Y65A5A.2, Y66D12A.19, ZC317.7, zif-1, ztf-20, zwl-1, zyg-12, zyg-9
